Funisitis (disorder)
Homo sapiens, DisGeNET, all sources

UMLS: C1275592
Class: Disease or Syndrome

Score 0.3 or more (1):
IL1A

Score below 0.1, mostly text-mined (11):
IL6 CRP FN1 CXCL8 MMP8 PLAGL1 RORC HCAR3 HAMP MAGEE2 HCA1
